ZNF398 (Homo sapiens): relations recorded in curated interaction databases

ZNF398 interacts with AIRIM (IntAct/BioGRID) [PMID 21516116, 25416956]; AQP1 (IntAct/BioGRID) [PMID 32296183]; CABP5 (IntAct/BioGRID) [PMID 32296183]; CHD2 (IntAct/BioGRID) [PMID 32296183]; CIB3 (IntAct/BioGRID) [PMID 25416956, 32296183]; CLK2 (IntAct/BioGRID) [PMID 25416956, 32296183]; CUL3 (BioGRID) [PMID 35563538]; DCTN3 (BioGRID) [PMID 33961781]; DGCR6 (BioGRID) [PMID 24722188]; EFEMP1 (IntAct/BioGRID) [PMID 28514442, 33961781]; ELMO1 (IntAct/BioGRID) [PMID 25416956, 26186194, 28514442, 31515488, 33961781]; EMD (IntAct/BioGRID) [PMID 32296183]; ESR1 (BioGRID/HPRD) [PMID 11779858]; FAM9B (BioGRID) [PMID 33961781]; FERMT3 (BioGRID) [PMID 33961781]; GPATCH2L (IntAct/BioGRID) [PMID 25416956, 31515488]; H2AC21 (IntAct/BioGRID) [PMID 28514442]; JMY (BioGRID) [PMID 33961781]; LRP4 (IntAct/BioGRID) [PMID 28514442, 33961781]; LTBP2 (BioGRID) [PMID 33961781]; MAGOHB (IntAct/BioGRID) [PMID 25416956, 32296183]; MDM2 (BioGRID) [PMID 31521611]; MFAP1 (IntAct/BioGRID) [PMID 25416956, 31515488, 32296183]; NCDN (IntAct/BioGRID) [PMID 32296183]; NDE1 (BioGRID) [PMID 24722188].
ZNF398 interacts with NOTCH2 (BioGRID) [PMID 33961781]; NUDT22 (IntAct/BioGRID) [PMID 32296183]; OPTN (IntAct/BioGRID) [PMID 25416956]; PLEKHF2 (IntAct/BioGRID) [PMID 25416956]; SMARCB1 (IntAct/BioGRID) [PMID 27229929]; TCAF1 (BioGRID) [PMID 33961781]; TOP3B (BioGRID) [PMID 35748872]; TP53 (BioGRID) [PMID 31521611, 35995868]; TRIM41 (IntAct/BioGRID) [PMID 32296183]; VIRMA (BioGRID) [PMID 29507755]; ZNF212 (IntAct/BioGRID) [PMID 28514442, 33961781]; ZNF282 (IntAct/BioGRID) [PMID 28514442, 33961781]; ZNF746 (IntAct/BioGRID) [PMID 28514442, 33961781]; ZNF767P (BioGRID) [PMID 33961781]; ZNF777 (IntAct/BioGRID) [PMID 28514442, 33961781]; ZNF783 (IntAct/BioGRID) [PMID 25416956, 28514442, 32296183, 33961781].